Organism: Homo sapiens
Source: Harmonizome dataset GeneRIF Biological Term Annotations
Set type: biological term
Association: gene-biological term associations from literature-supported statements describing functions of genes
Measurement: association by literature curation

Genes (38):
ABCB1 ABCG2 PLA2G4A A2M SNCA DEFA5 PLEKHA3 RAD51 SRC TP73 PATE2 ERP29 HYAL3 LCP1 NLRP3 VAMP3 PRKCA DEFB126 HSPA8 PATE1 REG4 ZP2 MMP13 PTEN PTGS2
ERG HMGB1 BRCA2 CAV1 PDIA3 MMP12 NCAM1 EEA1 C8G DEFA1 PATE4 FXYD3 CSE1L

Gene list: penetration
